Set: deiodination
Species: Homo sapiens
Database: Harmonizome dataset GeneRIF Biological Term Annotations
Set type: biological term
Association: gene-biological term associations from literature-supported statements describing functions of genes
Measurement: association by literature curation

Genes (7):
- PRDX3 (peroxiredoxin 3)
- DIO1 (iodothyronine deiodinase 1)
- ALB (albumin)
- SLC16A2 (solute carrier family 16 member 2)
- TTR (transthyretin)
- DIO3 (iodothyronine deiodinase 3)
- DIO2 (iodothyronine deiodinase 2)
